normal mitotic cell cycle regulation during cellular response to methyl methanesulfonate
Schizosaccharomyces pombe, PomBase single-locus phenotype annotations

A cellular response phenotype observed in the vegetative growth phase of the life cycle in which the regulation of the mitotic cell cycle in response to methyl methanesulfonate (MMS) is normal (i.e. indistinguishable from wild type). Normally, cell cycle progression is slowed or arrested transiently following exposure to MMS.

Identifier: FYPO:0005373
Synonyms: normal cell cycle regulation during cellular response to methyl methanesulfonate; normal cell cycle regulation during cellular response to methyl methanesulfonate during mitotic cell cycle; normal mitotic cell cycle delay following methyl methanesulfonate exposure; normal mitotic cell cycle regulation during cellular response to methyl methanesulfonate during vegetative growth; normal mitotic cell cycle regulation during cellular response to methyl methanesulphonate; normal mitotic cell cycle regulation during cellular response to MMS
Parent terms: is a normal regulation of mitotic cell cycle
Child terms with annotated genes: normal mitotic DNA damage checkpoint during cellular response to methyl methanesulfonate (6); normal S-phase DNA damage checkpoint during cellular response to methyl methanesulfonate (2)

Genes whose perturbation gives this phenotype (3):
- ctp1 (CtIP family endonuclease): ctp1delta (deletion, Flow cytometry data) PMID:19211838
- rad50 (DNA repair protein Rad50): rad50delta (deletion, Flow cytometry data) PMID:11726502
- mre11 (Mre11 nuclease): mre11-N122S (amino_acid_mutation, Knockdown, Flow cytometry data) PMID:19211838; mre11-deltaC (partial_amino_acid_deletion, Not assayed or wild type, Flow cytometry data) PMID:19211838; mre11-W215C (amino_acid_mutation, Knockdown, Flow cytometry data) PMID:19211838; 1 more

Further genes annotated to more specific terms (8):
- cds1 (replication checkpoint kinase cds1)
- dsk1 (SR protein-specific kinase Dsk1)
- mrc1 (claspin)
- pol1 (DNA-directed DNA polymerase alpha catalytic subunit POL1)
- rqh1 (RecQ type DNA helicase Rqh1)
- skb1 (protein arginine N-methyltransferase Skb1)
- srr1 (SRR1 family protein, DNA-repair associated protein, Srr1, conflicting annotations across species)
- swi1 (replication fork protection complex subunit Swi1)
